Mature B cell, Peritoneal fluid
Homo sapiens, CellMarker 2.0

Cell Ontology: CL:0000785
Papers: Mass cytometry analysis reveals a distinct immune environment in peritoneal fluid in endometriosis: a characterisation study. BMC medicine 2020 (PMID 31907005)
Tissue: Peritoneal fluid
Condition: normal

Marker genes (1):
- IL2RA (interleukin 2 receptor subunit alpha): reported as CD25; experiment (PMID 31907005)
